GO term: interleukin-9 receptor activity
Species: Macaca mulatta
Database: Gene Ontology annotations
Description: Combining with interleukin-9 and transmitting the signal from one side of the membrane to the other to initiate a change in cell activity.
Identifier: GO:0004919
Synonyms: IL-9 receptor activity; IL-9R
Parent terms: is a cytokine receptor activity
Aspect: molecular function
Evidence codes: IBA biological aspect of ancestor; IEA electronic annotation

Genes annotated directly (1):
- IL9R (interleukin 9 receptor): enables, IBA; IEA
